BRINP2 (Homo sapiens): relations recorded in curated interaction databases

BRINP2 interacts with ACSL1 (BioGRID) [PMID 33961781]; ACSL4 (BioGRID) [PMID 33961781]; ATF2 (BIND) [PMID 15546613]; ATP5MC1 (IntAct/BioGRID) [PMID 28514442, 33961781]; BRINP3 (IntAct/BioGRID) [PMID 28514442, 33961781]; CANX (IntAct/BioGRID) [PMID 28514442, 33961781]; CLGN (BioGRID) [PMID 33961781]; CRELD2 (BioGRID) [PMID 33961781]; E2F1 (BIND) [PMID 11799066, 11799067, 15706352, 15731768]; E2F2 (BIND) [PMID 15706352]; E2F3 (BIND) [PMID 15706352]; E2F4 (BIND) [PMID 11799066, 11799067, 15525513, 15706352, 15782160, 15861133]; EDEM2 (IntAct/BioGRID) [PMID 28514442, 33961781]; EGR2 (BIND) [PMID 11909874]; EGR3 (BIND) [PMID 11909874]; FOXM1 (BIND) [PMID 15654331]; GALNT1 (BioGRID) [PMID 33961781]; HSPA5 (BioGRID) [PMID 33961781]; JARID2 (BIND) [PMID 15542826]; JUN (BIND) [PMID 15546613]; KDM5A (BIND) [PMID 15949438]; LMF1 (BioGRID) [PMID 33961781]; MANBA (BioGRID) [PMID 33961781]; MBD1 (BIND) [PMID 14633992]; MECP2 (BIND) [PMID 14633992].
BRINP2 interacts with MED6 (BIND) [PMID 15808511]; NLRX1 (BioGRID) [PMID 33961781]; NPTN (BioGRID) [PMID 33961781]; PARP1 (BIND) [PMID 15808511]; POLR2A (BIND) [PMID 15899964]; PRKD2 (BioGRID) [PMID 33961781]; PRSS8 (BioGRID) [PMID 33961781]; RB1 (BIND) [PMID 15949438]; RBL2 (BIND) [PMID 15525513, 15861133]; RDH14 (IntAct/BioGRID) [PMID 28514442, 33961781]; RHOBTB1 (BIND) [PMID 15949438]; SDCBP (IntAct) [PMID 26787460]; SMARCA4 (BIND) [PMID 15780937]; SPG7 (BioGRID) [PMID 33961781]; SPSB3 (BioGRID) [PMID 33961781]; STARD3 (BioGRID) [PMID 33961781]; TAF1 (BIND) [PMID 15899964, 15988478]; TBC1D15 (BioGRID) [PMID 33961781]; THRA (BIND) [PMID 15808511]; TUBA1A (BioGRID) [PMID 33961781]; TUBA4A (IntAct/BioGRID) [PMID 28514442, 33961781]; TUBB8 (BioGRID) [PMID 33961781]; ZBTB33 (BIND) [PMID 15543138].